Organism: Homo sapiens
Source: Harmonizome dataset GeneRIF Biological Term Annotations
Set type: biological term
Association: gene-biological term associations from literature-supported statements describing functions of genes
Measurement: association by literature curation

Genes (19):
BMP2, CD14, TLR1, NOD2, TLR2, ITGB1, IL17A, CD38, PLG, ITGB2, IL22, CFHR1, HSPD1, S100A9, ITGA3, FN1, CFH, CCR7, IL10

Gene set: borrelia
